Organism: Homo sapiens
Source: Enrichr library BioPlex 2017
Set type: proteins that physically interact with the named protein or belong to its complex
Resource: http://bioplex.hms.harvard.edu/

Genes (16):
- CASQ2 (calsequestrin 2)
- MRPL10 (mitochondrial ribosomal protein L10)
- MRPL12 (mitochondrial ribosomal protein L12)
- MRPL21 (mitochondrial ribosomal protein L21)
- MRPL35 (mitochondrial ribosomal protein L35)
- MRPL39 (mitochondrial ribosomal protein L39)
- MRPL4 (mitochondrial ribosomal protein L4)
- MRPL41 (mitochondrial ribosomal protein L41)
- MRPL42 (mitochondrial ribosomal protein L42)
- MRPL43 (mitochondrial ribosomal protein L43)
- MRPL47 (mitochondrial ribosomal protein L47)
- MRPL50 (mitochondrial ribosomal protein L50)
- MRPS30 (mitochondrial ribosomal protein S30)
- PEX19 (peroxisomal biogenesis factor 19)
- RHOT2 (ras homolog family member T2)
- RPL18 (ribosomal protein L18)

Gene list: MRPL20
